Set: SJRH30
Species: Homo sapiens
Database: Harmonizome dataset CCLE Cell Line Gene CNV Profiles
Description: disease: rhabdomyosarcoma (muscle primary) (Cell Line Ontology, CLO_0009030)
Set type: cell line
Association: gene-cell line associations by copy number variation of gene across cell lines
Measurement: copy number variation by microarray

High copy number (813):
NAB2, TAC3, DIRC1, MIR1245B, HIBCH, DNAH7, PMS1, GLS, KRT16P3, NEMP2, MIR3606, OSGEPL1, INPP1, MIR561, ZBTB39, SLC39A10, MYO1A, ASNSD1, TMEFF2, TBC1D8B, NEMP1, MIR3129, NABP1, ORMDL1, ACKR5,
TFPI, CALCRL, STAT6, COL3A1, CAVIN2, STAT4, STAT1, PCGEM1, SLC40A1, MFSD6, MIR1245A, WDR75, ANKAR, MSTN, AKAP19, STK17B, MYO1B, LRP1, NXPH4, STAC3, R3HDM2, SHMT2, COXFA4L2, MIR1228, NAB1,
FSIP2, MIR448, GULP1, CCDC140, CYP2B7P, COL5A2, ATP23, LOC100506844, SPZ1, GMEB2, FAM171B, ITGAV, ZC3H15, ZSWIM2, ADGRE1, PAX3, TARS3, HTR2C, FOXO1, LINC00598, HECW2, MIR548D2, MIR548AA2, PLS3, MIR744,
MAP2K4, ARFRP1, TNFRSF6B, RTEL1, STMN3, RTEL1-TNFRSF6B, ZBTB3, CPXCR1, CTDSP2, MIR26A2, INHBC, KLHL4, GLRA4, TMEM31, LINC00670, ELAC2, ARHGAP44, RBL2, MAP4, FAM27E5, CSNK1D, SLC16A3, FLJ36000, CCDC57, TSFM,
EEF1AKMT3, AVIL, METTL1, CYP27B1, DDIT3, MARS1, GLI1, INHBE, ARHGAP9, AMOT, MIR4329, TRPC5, TRPC5OS, LUZP4, RBMXL3, IL13RA2, MTRNR2L1, PCDH19, BRCA1, CAPN6, DCX, LGALS9B, MYOCD, HS3ST3A1, MGC12916,
CDRT15, COX10, HSP90AB3P, CDRT15L2, LHFPL1, RRN3P3, USP22, CCDC144NL, MAP2K3, AGAP2-AS1, OS9, AGAP2, TSPAN31, TMEM11, NATD1, DCTN2, MBD6, ALG13, LRCH2, TCEAL4, MORF4L2, PHEX, TCEAL1, MORF4L2-AS1, TCEAL3,
CDRT15P1, COX10-DT, HS3ST3B1, ALDH3A1, SLC47A2, COPS4, PLAC8, SERTM2, SPECC1, CCDC144CP, SLC22A2, LPAL2, SLC22A3, ABCG2, PKD2, SPP1, OTOAP1, SMG1P1, NPIPB5, ALDH3A2, PYURF, HERC6, HERC5, PIGY, MAS1,
AIRN, IGF2R, LOC729603, SLC22A1, KCNJ12, KCNJ18, CDK4, MARCHF9, DHRS7B, AKAP10, CDRT7, LONRF3, SMS, ULK2, HPGDS, SMARCAD1, PAK3, PPM1K, DMP1, DSPP, SEC31A, COQ2, HPSE, THAP9-AS1, THAP9,
GPAT3, LIN54, SCD5, MIR575, LINC00575, IBSP, TVP23C-CDRT4, TVP23C, CDRT4, HNRNPDL, ENOPH1, HNRNPD, ATOH1, PLG, MIR5705, TIGD2, SACK1G, PNLDC1, TMEM150C, TBC1D26, CDRT15P2, RAP1GDS1, SLC5A10, PRPSAP2, SLC47A1,
RNF112, BMP3, PRKG2, GPRIN3, HSD17B13, SPARCL1, HSD17B11, NUDT9, PEMT, MED9, RASD1, PDLIM5, MIR4731, MEIS3P1, KIF5A, TMPRSS2, LINC02693, RTL4, RAB40A, LINC00691, FAM13A-AS1, LINC01088, HERC3, NAP1L5, KLHL8,
NR1D2, SMCR5, SREBF1, MIR33B, NKX6-1, MRPS18C, HELQ, ABRAXAS1, PDHA2, FGF5, TRIM16, TEKT3, STPG2, C4orf36, FBXW10B, LOC100506746, KRT17P5, MIR1288, FAM106A, UBE2E2, TVP23B, ZNF286B, FBXW10, FOXO3B, RAI1,
MIR1180, MFAP4, B9D1, MAPK7, EPN2-IT1, EPN2-AS1, ZNF286A, CCDC144BP, FAM13A, MPRIP, COPS3, PLD6, FLCN, NT5M, EVPLL, LINC00955, PIP4K2C, THRB-AS1, MIR4792, MIR766, SLC25A5, ATP1B4, SLC25A5-AS1, PGRMC1, RHOXF1,
SNORA69, TMEM255A, NKAPP1, NDUFA1, UBE2A, RPL39, SEPTIN6, STEEP1, SOWAHD, NKRF, RNF113A, UPF3B, ZBTB33, NKIRAS1, RPL15, UBE2E1, PACRG, THRB, MIR4451, LGALS9C, ADORA2B, ZNF287, CENPV, UBB, ZSWIM7,
TTC19, CAHM, DKFZp451B082, PACRG-AS1, MAP3K4, ZNF624, RARB, GID4, TOM1L2, ATPAF2, DRG2, DRC3, MYO15A, ALKBH5, LLGL1, FLII, SMCR8, SHMT1, MIEF2, TOP3A, PRDM8, PMP22, AGPAT4-IT1, TRIM16L, AGPAT4,
PIGL, NCOR1, WDFY3-AS2, TSPAN5, MIR548G, VENTXP7, TBC1D28, CDS1, GRAP, USP32P2, CBY3, CALHM2, SLC26A10P, ARHGEF25, B4GALNT1, DTX3, OXSM, NGLY1, TOP2B, MIR4442, NAA11, LINC00692, QKI, FARS2, SLC25A43,
KIAA1210, ANXA3, LAMP2, LINC01094, BMPR1B, GK2, LINC00989, PAQR3, PCAT4, ERBB4, SNHG29, LRRC75A, SNORD49B, SNORD65, SNORD49A, TRPV2, MEPE, PTPN13, SLC10A6, SQOR, TNFRSF13B, EPN2, SYNE1, CEBPB, NKAP,
AFF1, CT83, SLC6A14, WDFY3, CFAP299, FRAS1, NOTCH1, KIAA1217, KRT16P2, CALHM1, SPSB1, NDUFB8, SEC31B, ANTXR2, SOWAHB, BMP2K, PDCD11, STBD1, MIR4450, AGTR2, CCNI, SEPTIN11, MRPL1, RABL2B, ZNF385D,
SNCA, SNCA-AS1, SYF2, WNT8B, BLOC1S2, OLMALINC, SCD, LOC100287036, CXCL13, HIF1AN, CCNG2, AKAP14, BEX1, KCNIP2-AS1, KCNIP2, OGA, FGF8, NPM3, CYTOR, CNOT6L, UNC5C, BTRC, PPRC1, NOLC1, PLPP4,
HPS6, PKD2L1, MIR3158-2, MIR3158-1, FBXW4, POLL, DPCD, CCDC158, ACR, ART3, NUP54, NXF3, SCARB2, FAM47E-STBD1, FAM47E, RCHY1, THAP6, RPL23AP82, LOC400558, LINC00304, ELOVL3, PITX3, ACSF3, RUFY3, XRCC6P5,
LDB1, PPP6R2, WDR11-DT, ARSA, RASGEF1B, MIOX, CXCL2, LMF2, ADM2, NCAPH2, SBF1, SHROOM3, SPATA33, CHMP1A, CDK10, RHCE, USO1, NSMCE4A, CXCL10, CXCL11, LOC441025, SHANK3, AMTN, SYT2, LTBP4,
SLC22A31, CDH15, G3BP2, ZNF778, CPT1B, CHKB-CPT1B, ARMH3, MUC7, PARM1, CDKL2, LOC284933, MIR3201, GRSF1, MMRN1, DCK, ODAPH, DPEP1, DENND6B, JCHAIN, ENAM, UTP3, CXCL9, SNORD68, SPG7, CBLL2,
HSPG2, SCO2, CPNE7, HDAC10, MAPK11, PLXNB2, MAPK12, RPL13, EPGN, PSD, NFKB2, FBXL15, C10orf95-AS1, MIR146B, C10orf95, CUEDC2, ACTR1A, TACC2, TYMP, AMBN, LBX1, LBX1-AS1, CHKB-DT, CHKB, SYCE3,
KLHDC7B, SHKBP1, MAPK8IP2, GRAPL, GC, SDAD1, BTC, NAAA, RSRP1, MOB1B, GBF1, BTBD16, PHEX-AS1, COX18, ATE1, WDR11, GRID2, TMEM50A, CXCL3, PPBPP2, SLC68A1, CXCL1, PF4V1, PPEF2, MRPL43,
SEMA4G, LZTS2, MIR608, KAZALD1, TWNK, SFXN3, PDZD7, CXCL5, PPBP, PF4, TLX1NB, TLX1, AREG, MIR4535, ANKRD11, TUBGCP6, ANKRD17, PRR5, SUFU, CXCL8, SLF2, CXCL6, ZNF750, EREG, WDR45B,
SPTBN4, LOC728040, PAX2, AFM, TAFA5, FGFR2, NARF, CYBC1, NPFFR2, PRKN, FN3K, SELENOO, LOC100288814, MIR3667HG, FN3KRP, ALB, AFP, RAB40B, FOXK2, LINC01310, PANX2, TRABD, TBCD, SHROOM2, RASSF6,
HEXD, UTS2R, MTHFD2L, MYCNOS, MYCN, OR4C11, CIMAP1B, FAM9B, TEX19, CD7, SECTM1, CHRDL1, CRIPTO3, PRDM5, MIR4486, NAV2-AS4, FGF2, AKT2, PTCHD1-AS, CSRP3, E2F8, NAV2-AS5, MRGPRX2, ZDHHC13, MOV10L1,
ADAMTS3, ZBED4, CLCN4, GPR143, HCCS, MIR1973, AMELX, RTL9, BBS12, CETN4P, IL21, UGT8, MIR577, IL2, BLTP1, ADAD1, NDST4, MLC1, OGFOD3, LOC100126784, MIR4694, ANXA5, PP12613, SMIM43, EXOSC9,
CCNA2, BBS7, NUDT6, ZBTB2, TRPC3, METRNL, ARHGAP24, IYD, MAD2L1, TBL1X, WWC3, LOC90834, BRD1, DCPH1, AMMECR1, MYOZ2, OR4C15, DBX1, NDNF, NTSR1, AKAP12, QTGAL, OR5T1, PIM3, ANKRD50,
CRELD2, LINC01056, LINC00029, ALG12, PPP1R14C, OR5T3, MSL3, LINC00339, LOC100129520, IL17REL, RMND1, ARLN, USP53, FABP2, TRAM1L1, OR4C16, TNIP3, LINC00659, MRGBP, OGFR, DPH3P1, TCFL5, COL9A3, DIDO1, BHLHE23,
GID8, SLC17A9, HAR1B, HAR1A, HELZ2, RAET1E, RAET1G, RAET1L, RAET1E-AS1, ULBP2, RAET1K, ULBP1, ULBP3, DPY19L2, MIR124-3, CELA3A, LINC01061, LINC01203, GRIA3, YY2, TLR7, CCDC170, CDC42, PPDPF, LOC63930,
METTL14, ARFGAP1, MIR4326, FLJ16779, EHD3, YTHDF1, CAPN13, SLC6A5, LRP11, XDH, PTK6, SRMS, FNDC11, MTG2, PSMA7, SS18L1, LSM14B, EGFL6, FAM9C, GEMIN8, EEF1A2, CHRNA4, MIR3196, NKAIN4, BIRC7,
SLCO4A1, SLCO4A1-AS1, PDE5A, HTATIP2, MIR1257, OR4C6, SEC24D, SYNPO2, ATXN3L, CNKSR2, SPRY1, COL20A1, MIR133A2, MIR1-1HG, LINC01091, CRMA, MIR1-1, FAT4, MIR2054, MTHFD1L, CEP170P1, RFNG, TLR8-AS1, TLR8, TCEANC,
TMSB4X, DCAF12L1, GLRA2, MYADML, STAG2, SH2D1A, LOC645513, NDST3, RAC3, DCXR, HRH3, LRRC45, GS1-600G8.3

Low copy number (271):
CLDN2, ESX1, ZNF281, DDX59, INAVA, GPR25, CFHR2, MORC4, TMSB15B, SLC25A53, FAM199X, TEX13A, ZCCHC18, H2BW2, RAB9B, LOC286437, PLP1, OSTN, ASPM, ZBTB41, TYW1, ECT2, NCEH1, TNFSF10, EPHA6,
CCNQP1, KIF14, CAMSAP2, MIR181B1, MIR181A1, C1orf53, LHX9, NRK, F13B, LINC00862, GATA6, UCK2, PTPRC, ATP6V1G3, LIPA, MEI1, NR5A2, CRB1, CFHR5, MIR4735, SPATA16, CTAGE1, PAG1, RGS18, NEK7,
DENND1B, GRID1, CFH, MIR378C, DOCK1, MGAM, KCNT2, RGS21, LOC349160, COL24A1, LOC729737, RGS13, RGS1, CHRM2, OR4N4, LOC339166, SERPINI2, ZBBX, GGT7, MIR181A1HG, BASP1-AS1, RGS2, SST, RTP2, LOC100131635,
WDR49, TMEM207, TNKS2, PPP1R3C, NUDT9P1, FGFBP3, BTAF1, CPEB3, RTP4, RPL39L, TPPP, GMNC, SNAR-I, SNHG18, SNORD123, TAS2R1, MIR1278, BASP1, ZNF622, PCGF5, RPP30, ANKRD1, BCL6, GLRX2, MIR944,
CLDN1, CLDN16, HECTD2, MASP1, RTP1, LOC401177, CCT5, MARCHF6, CMBL, RO60, ANKRD33B, BRINP3, LOC100130744, OTULINL, FASTKD3, MTRR, TPRG1-AS2, LPP-AS2, FLJ42393, LINC00502, ROPN1L, RBBP8, MIR4741, UCHL5, MIR4637,
ANKH, UBE2QL1, LINC01018, MED10, CFAP90, CCDC50, HTR7, PYDC2, P3H2, LOC441666, HECTD2-AS1, ATPSCKMT, DAP, MIR4457, CLPTM1L, MIR4458, SRD5A1, LINC02145, TENT4A, OTULIN, MIR4636, HEATR4, ZNF33B, MIR4278, BMS1,
UTS2B, SLC6A3, MIR5100, LINC00839, NSUN2, SLC6A18, LINC01020, ZNF37BP, JAK1, IRX1, PRDM9, CNTNAP5, SLC6A19, PURPL, SDHAP3, POU6F2, EXOC3-AS1, DNAH5, SLC9A3-OT1, MIR4456, EXOC3, SLC9A3, LOC442132, ZNF239, ZNF485,
ZNF32, ZNF32-AS3, ZNF32-AS1, ZNF32-AS2, ZNF487, LOC440704, CSGALNACT2, LINC01019, CDH9, OR4M2, RMC1, NPC1, MIR4458HG, LOC100130539, MRPL36, ZFAND4, PMCHL1, CXCL12, PDCD6, AHRR, FXYD4, LINC00619, HNRNPA3P1, TPRG1, LINC00841,
PPIAL4E, MIR4635, ANKRD29, OR13A1, ZNF22-AS1, DEPP1, ZNF22, MIR3156-1, RSU1P2, ANKRD30BP3, LOC340107, LOC728613, RIOK3, ICE1, IRX2-DT, NDUFS6, MIR4277, LSP1P3, CABLES1, LRRC14B, TCERG1L, LPCAT1, SLC12A7, NKD2, LOC100506688,
RASSF4, IRX2, IRX4, LAMA3, GSTTP2, PLEKHG4B, TERT, HNRNPF, TMEM72, DEFB109A, NRG3, ADAMTS16, CFHR4, RPL23AP7, LINC00840, ALOX5, LOC285692, SDHA, CCDC127, PAX5, LRRC37A4P, CEP72, TMEM72-AS1, MYO10, IMMP2L,
H2BW1, CDH18, LOC729506, B4GALT6, ADGRB3, SLC25A52, SCAP, SLC35D4, MIR302F, TTR, DSC2, DSC1, TRAPPC8, RNF125, IL1RAP, DSC3, LOC100652770, RNF138, RASGEF1A, ADCY2, LINC00842
